# Gefitinib

Organism: Homo sapiens
Source: DSigDB
Evidence: ChEMBL activity

Targets (4):
- MAPT (microtubule associated protein tau): Potency 39810.7 nM
- EGFR (epidermal growth factor receptor): Potency 1122.0 nM; Potency 3.2 nM
- ERBB2 (erb-b2 receptor tyrosine kinase 2)
- MET (MET proto-oncogene, receptor tyrosine kinase)
